Gene list: abnormal kidney weight
Species: Mus musculus (genes given as human orthologs)
Database: Harmonizome dataset MPO Gene-Phenotype Associations
Description: anomaly in the average weight of the organs responsible for urine secretion (Mammalian Phenotype Ontology, MP_0002707)
Link: http://www.informatics.jax.org/searches/Phat.cgi?id=MP:0002707
Set type: phenotype
Association: gene-phenotype associations from phenotyping studies of knockout mice
Measurement: association by various assays depending on phenotype

Genes (89):
- ACE (angiotensin I converting enzyme)
- ADAMTS1 (ADAM metallopeptidase with thrombospondin type 1 motif 1)
- AGER (advanced glycosylation end-product specific receptor)
- AGPAT2 (1-acylglycerol-3-phosphate O-acyltransferase 2)
- AGT (angiotensinogen)
- AGTR2 (angiotensin II receptor type 2)
- ALMS1 (ALMS1 centrosome and basal body associated protein)
- ANK1 (ankyrin 1)
- ANKRD26 (ankyrin repeat domain 26)
- APRT (adenine phosphoribosyltransferase)
- ATP12A (ATPase H+/K+ transporting non-gastric alpha2 subunit)
- ATP7A (ATPase copper transporting alpha)
- BCKDK (branched chain keto acid dehydrogenase kinase)
- BCL2 (BCL2 apoptosis regulator)
- BMAL1 (basic helix-loop-helix ARNT like 1)
- CAV1 (caveolin 1)
- CDKN1A (cyclin dependent kinase inhibitor 1A)
- CDKN1B (cyclin dependent kinase inhibitor 1B)
- CHST14 (carbohydrate sulfotransferase 14)
- CXCL14 (C-X-C motif chemokine ligand 14)
- CXCR2 (C-X-C motif chemokine receptor 2)
- CYP11B2 (cytochrome P450 family 11 subfamily B member 2)
- CYS1 (cystin 1)
- DEDD (death effector domain containing)
- DNASE1L2 (deoxyribonuclease 1 like 2)
- EFEMP1 (EGF-like fibulin extracellular matrix protein 1)
- EIF3M (eukaryotic translation initiation factor 3 subunit M)
- FABP2 (fatty acid binding protein 2)
- FAIM2 (Fas apoptotic inhibitory molecule 2)
- FGF10 (fibroblast growth factor 10)
- G0S2 (G0/G1 switch 2)
- G6PC1 (glucose-6-phosphatase catalytic subunit 1)
- GDF15 (growth differentiation factor 15)
- GDNF (glial cell derived neurotrophic factor)
- GHR (growth hormone receptor)
- GLIS2 (GLIS family zinc finger 2)
- GPC3 (glypican 3)
- GSTK1 (glutathione S-transferase kappa 1)
- GSTZ1 (glutathione S-transferase zeta 1)
- HP (haptoglobin)
- HSD17B2 (hydroxysteroid 17-beta dehydrogenase 2)
- IGF2 (insulin like growth factor 2)
- IGFBP2 (insulin like growth factor binding protein 2)
- INVS (inversin)
- KCNQ1OT1 (KCNQ1 opposite strand/antisense transcript 1)
- KISS1 (KiSS-1 metastasis suppressor)
- KISS1R (KISS1 receptor)
- KLF3 (KLF transcription factor 3)
- LEP (leptin)
- LGR4 (leucine rich repeat containing G protein-coupled receptor 4)
- LHCGR (luteinizing hormone/choriogonadotropin receptor)
- LIN7C (lin-7 cell polarity scaffold C)
- LRRK2 (leucine rich repeat kinase 2)
- LYST (lysosomal trafficking regulator)
- MARVELD2 (MARVEL domain containing 2)
- MDM2 (MDM2 proto-oncogene)
- MGP (matrix Gla protein)
- MPV17 (mitochondrial inner membrane protein MPV17)
- MSTN (myostatin)
- MYO1E (myosin IE)
- NEK8 (NIMA related kinase 8)
- NOS3 (nitric oxide synthase 3)
- NPHP3 (nephrocystin 3)
- NPHS1 (NPHS1 adhesion molecule, nephrin)
- OCA2 (OCA2 melanosomal transmembrane protein)
- PKD1 (polycystin 1, transient receptor potential channel interacting)
- PKD2 (polycystin 2, transient receptor potential cation channel)
- PKHD1 (PKHD1 ciliary IPT domain containing fibrocystin/polyductin)
- PLCB1 (phospholipase C beta 1)
- POR (cytochrome p450 oxidoreductase)
- POU3F3 (POU class 3 homeobox 3)
- PREP (prolyl endopeptidase)
- PSAP (prosaposin)
- PTGS2 (prostaglandin-endoperoxide synthase 2)
- RDH16 (retinol dehydrogenase 16)
- REN (renin)
- RET (ret proto-oncogene)
- SIK3 (SIK family kinase 3)
- SLC14A2 (solute carrier family 14 member 2)
- SLC3A1 (solute carrier family 3 member 1)
- SLC4A4 (solute carrier family 4 member 4)
- SMAD3 (SMAD family member 3)
- TKT (transketolase)
- TP53 (tumor protein p53)
- TSC22D1 (TSC22 domain family member 1)
- UBE2E2 (ubiquitin conjugating enzyme E2 E2)
- WHRN (whirlin)
- XYLT2 (xylosyltransferase 2)
- ZMPSTE24 (zinc metallopeptidase STE24)
